# PD225080

Organism: Homo sapiens
Source: Probes & Drugs

Targets (10):
- BLK (BLK proto-oncogene, Src family tyrosine kinase): biochemical pActivity 5.0
- BMX (BMX non-receptor tyrosine kinase): biochemical pActivity 6.1
- BTK (Bruton tyrosine kinase): covalent; biochemical pActivity 8.92; cellular pActivity 8.66
- EGFR (epidermal growth factor receptor): biochemical pActivity 4.52
- ERBB2 (erb-b2 receptor tyrosine kinase 2): biochemical pActivity 4.7
- ERBB4 (erb-b2 receptor tyrosine kinase 4): biochemical pActivity 6.05
- ITK (IL2 inducible T cell kinase): biochemical pActivity 4.52
- JAK3 (Janus kinase 3): biochemical pActivity 5.54
- TEC (tec protein tyrosine kinase): biochemical pActivity 6.62
- TXK (TXK tyrosine kinase): biochemical pActivity 5.19
